# Typhoid Fever

Organism: Homo sapiens
Source: Harmonizome dataset HuGE Navigator Gene-Phenotype Associations
Set type: phenotype
Association: gene-phenotype associations by automated GWAS curation
Measurement: genetic association by text-mining

A primary bacterial infectious disease that is a communicable systemic illness, has_material_basis_in Salmonella enterica subsp enterica serovar Typhi, which is transmitted_by ingestion of food or water contaminated with the feces of an infected person. The infection has_symptom fever, has_symptom diarrhea, has_symptom prostration, has_symptom headache, has_symptom splenomegaly, has_symptom liver enlargement, has_symptom eruption of rose-colored spots, and has_symptom leukopenia. (Human Disease Ontology, DOID_13258)

Genes (17):
CASP1, CFTR, CRP, HLA-DQB1, HLA-DRB1, IFNG, IFNGR1, IL12B, IL1A, IL1B, IL1R1, LTA, PRKN, TLR4, TLR5, TNF, TNFRSF1A
